ion-channel-gating
Homo sapiens, Harmonizome dataset Phosphosite Textmining Biological Term Annotations

Set type: biological term
Association: protein-biological term associations by occurrence of biological term in abstracts of publications describing phosphosite on protein
Measurement: association by text-mining

Genes (72):
- HVCN1 (hydrogen voltage gated channel 1)
- CASK (calcium/calmodulin dependent serine protein kinase)
- ERBB2 (erb-b2 receptor tyrosine kinase 2)
- SCN4A (sodium voltage-gated channel alpha subunit 4)
- SCN5A (sodium voltage-gated channel alpha subunit 5)
- TRPV5 (transient receptor potential cation channel subfamily V member 5)
- CALM1 (calmodulin 1)
- FXYD1 (FXYD domain containing ion transport regulator 1)
- KCNJ11 (potassium inwardly rectifying channel subfamily J member 11)
- KCNA2 (potassium voltage-gated channel subfamily A member 2)
- KCNC4 (potassium voltage-gated channel subfamily C member 4)
- GSK3B (glycogen synthase kinase 3 beta)
- ITPR1 (inositol 1,4,5-trisphosphate receptor type 1)
- CFTR (CF transmembrane conductance regulator)
- RYR2 (ryanodine receptor 2)
- CACNA1B (calcium voltage-gated channel subunit alpha1 B)
- CACNB1 (calcium voltage-gated channel auxiliary subunit beta 1)
- GJA1 (gap junction protein alpha 1)
- CACNB2 (calcium voltage-gated channel auxiliary subunit beta 2)
- CREB1 (cAMP responsive element binding protein 1)
- KCNQ3 (potassium voltage-gated channel subfamily Q member 3)
- KCNA1 (potassium voltage-gated channel subfamily A member 1)
- KCNB1 (potassium voltage-gated channel subfamily B member 1)
- NTRK2 (neurotrophic receptor tyrosine kinase 2)
- CNGA1 (cyclic nucleotide gated channel subunit alpha 1)
- KCNQ2 (potassium voltage-gated channel subfamily Q member 2)
- TBC1D4 (TBC1 domain family member 4)
- CNGB3 (cyclic nucleotide gated channel subunit beta 3)
- KCNE1 (potassium voltage-gated channel subfamily E regulatory subunit 1)
- GRIA1 (glutamate ionotropic receptor AMPA type subunit 1)
- KCNN4 (potassium calcium-activated channel subfamily N member 4)
- HCN4 (hyperpolarization activated cyclic nucleotide gated potassium channel 4)
- KCNJ8 (potassium inwardly rectifying channel subfamily J member 8)
- BEST1 (bestrophin 1)
- ASIC1 (acid sensing ion channel subunit 1)
- TRPV1 (transient receptor potential cation channel subfamily V member 1)
- AQP4 (aquaporin 4)
- AQP2 (aquaporin 2)
- TRPV4 (transient receptor potential cation channel subfamily V member 4)
- CACNA1H (calcium voltage-gated channel subunit alpha1 H)
- KCNE3 (potassium voltage-gated channel subfamily E regulatory subunit 3)
- CAMK2D (calcium/calmodulin dependent protein kinase II delta)
- KCNK2 (potassium two pore domain channel subfamily K member 2)
- KCNJ1 (potassium inwardly rectifying channel subfamily J member 1)
- KCNMA1 (potassium calcium-activated channel subfamily M alpha 1)
- CACNA1C (calcium voltage-gated channel subunit alpha1 C)
- SCN2A (sodium voltage-gated channel alpha subunit 2)
- CNGB1 (cyclic nucleotide gated channel subunit beta 1)
- SCN10A (sodium voltage-gated channel alpha subunit 10)
- AKAP12 (A-kinase anchoring protein 12)
- MAPK1 (mitogen-activated protein kinase 1)
- CLCN3 (Cl-/H+ antiporter 3)
- TRPC5 (transient receptor potential cation channel subfamily C member 5)
- GABRA4 (gamma-aminobutyric acid type A receptor subunit alpha4)
- HCN2 (hyperpolarization activated cyclic nucleotide gated potassium and sodium channel 2)
- KCNIP3 (potassium voltage-gated channel interacting protein 3)
- GRIN2A (glutamate ionotropic receptor NMDA type subunit 2A)
- BCR (BCR activator of RhoGEF and GTPase)
- KCNK10 (potassium two pore domain channel subfamily K member 10)
- NME1 (NME/NM23 nucleoside diphosphate kinase 1)
- PLN (phospholamban)
- CLCN1 (chloride voltage-gated channel 1)
- NOS2 (nitric oxide synthase 2)
- RYR1 (ryanodine receptor 1)
- SLC1A2 (solute carrier family 1 member 2)
- KCNE2 (potassium voltage-gated channel subfamily E regulatory subunit 2)
- KCNH2 (potassium voltage-gated channel subfamily H member 2)
- KCND2 (potassium voltage-gated channel subfamily D member 2)
- SCNN1A (sodium channel epithelial 1 subunit alpha)
- SCN8A (sodium voltage-gated channel alpha subunit 8)
- GABRB3 (gamma-aminobutyric acid type A receptor subunit beta3)
- P2RX2 (purinergic receptor P2X 2)
